Gene set: TG(20:4(5Z,8Z,11Z,14Z)/18:2(9Z,12Z)/18:3(9Z,12Z,15Z))[iso6]
Species: Homo sapiens
Database: Harmonizome dataset HMDB Metabolites of Enzymes
Link: http://www.hmdb.ca/metabolites/HMDB10527
Set type: metabolite
Association: protein-metabolite associations by manual literature curation
Measurement: association by literature curation

Genes (26):
LIPF, CEL, MOGAT2, LIPG, CES1, DGAT2, P4HB, PNLIPRP2, GPAT3, LIPC, PNPLA2, PNPLA4, PNLIPRP3, PLIN4, APOC2, MOGAT1, MTTP, PNLIP, MOGAT3, DGAT1, MGLL, PNLIPRP1, PLB1, LIPE, PNPLA3,
LPL
